# autosomal dominant intellectual developmental disorder 55

Organism: Xenopus laevis
Source: Alliance of Genome Resources disease annotations
Evidence codes: IEA electronic annotation

An autosomal dominant intellectual developmental disorder that is characterized by onset of myoclonic seizures in the first years of life, global developmental delay, intellectual disability, speech delay and ataxic gait that has material basis in heterozygous mutation in the NUS1 gene on chromosome 6q22.

Associated genes (2):
- nus1.S (NUS1, dehydrodolichyl diphosphate synthase subunit S homeolog): implicated via orthology, IEA based on NUS1 (Hsa)
- nus1.L (NUS1, dehydrodolichyl diphosphate synthase subunit L homeolog): implicated via orthology, IEA based on NUS1 (Hsa)

Identifier: DOID:0080227
Synonyms: autosomal dominant intellectual developmental disorder 55 with seizures; autosomal dominant mental retardation 55; autosomal dominant mental retardation 55 with seizures; INTELLECTUAL DISABILITY, AUTOSOMAL DOMINANT 55, WITH SEIZURES; MRD55
Parent terms: is a autosomal dominant intellectual developmental disorder
